Organism: Homo sapiens
Source: Enrichr library Orphanet Augmented 2021
Set type: genes associated with a disease
Resource: http://www.orphadata.org/

Genes (101):
SMAGP, SLC39A4, NAA10, APRT, VAMP8, SYNGR2, RAD9A, EXOSC4, SLC25A19, SLC67A1, FAM174C, CSNK2B, CLPP, MRPL2, TK1, HDDC3, SCAMP2, CISD3, CDT1, FOXD2, ZP3, OCEL1, CDK2AP2, FBXL8, CHRAC1,
PRELID1, C1orf35, TONSL, MRPL4, NSUN5, NANS, CIB1, ACY1, PPP1R35, HMG20B, PRR13, PYCR3, TXN2, ZDHHC12, APEX2, PCK2, POLR2H, STXBP2, PSMG3, DCTPP1, LAGE3, METTL26, SDF2L1, MROH6, DNPH1,
SSR4, RASSF7, NR2C2AP, UQCC3, BCL2L12, MCRIP2, TEDC1, RPL28, SLC10A3, YDJC, PPP1CA, LLGL2, ABHD14B, POLR3K, TMEM191A, BOLA2, EXOSC5, NUDT22, MNX1, COASY, TESMIN, ATP5F1D, VDR, TMEM238, ABHD11,
PRICKLE3, MZT2A, SWSAP1, SLC50A1, KRTCAP2, PTRH1, ARPC1B, DNPEP, MRPL52, COMTD1, ORAI1, MRPS34, PUS1, ADCK5, TSEN54, STRA13, TKFC, TUBA1C, ZNF296, COMT, CHCHD5, ALG3, MRPS12, GFUS, NDUFS8,
DPM3

Gene list: Acrodermatitis enteropathica ORPHA:37
